# anterograde dendritic transport of messenger ribonucleoprotein complex

Organism: Homo sapiens
Source: SynGO expert annotations, shown on human orthologs

Genes annotated directly (2):
- KIF5C (kinesin family member 5C): (Cultured neurons, RNAi / shRNA, Over-expression, Confocal, Whole-cell patch clamp) PMID 34260917
- STAU2 (staufen double-stranded RNA binding protein 2): (Cultured neurons, RNAi / shRNA, Over-expression, IP + DNA sequencing, Fluorescence in situ hybridization) PMID 16418534

Identifier: GO:0098964
Parent terms: under dendritic transport of messenger ribonucleoprotein complex
